Organism: Mus musculus
Source: MSigDB 2026.2.Mm, Mammalian Phenotype Ontology

Members (919):
Sdc4, Wdfy3, S100a8, Adamts3, Capn2, Nbea, Bltp2, Fzr1, Fbxl5, Taf13, Dnajb6, Tgfbr1, Hnrnpu, Ifngr1, Arpc1a, Sephs1, Spring1, Dnm1l, Dctn6, Aip, Ifng, Gnl3, Sfmbt2, Alg3, Cert1,
Aph1a, Spag7, Pdgfrb, 1700067K01Rik, Pros1, Vps54, Lin9, Chtop, Ggnbp2, Rpl38, Cr1l, Bmp8b, Clint1, Smg1, Zbtb17, Pisd, Ncoa2, Hsp90b1, Pik3ca, Aggf1, Thoc3, S1pr1, Eng, Syna, Esrp1,
Rybp, Senp2, Fn1, Adgrg6, Arfrp1, Tbx4, Itgb3, Ctnnb1, Ppox, Pgap2, Ppp3r1, Pdzk1, Nmnat2, Med1, Fgg, Piezo1, Vangl2, Hmgcl, Recql4, Lif, Ryk, Cenpa, Gins1, Nkapd1, Prdm15,
Bmp10, Plcg1, Taf10, Vps26a, Mrps22, Tjp1, Cxcr4, Mfn2, Chm, Rad23b, Gtf2i, Gm20517, Elp1, Mcrs1, Hira, Adamts6, Arap3, Ep300, Ccdc134, Arhgef7, Dap3, Pax6, Mllt10, Itga4, Dsp,
Hpdl, Prkar1a, Myocd, Scfd1, Fxn, Pus7, Smad4, Exosc1, Nckap1, Cramp1, Zfpm1, Ext1, Ncoa6, Etv6, Ctsl, Pold1, Wnt7b, Ldoc1, Crkl, Pomt1, Suz12, Sqle, Plac1, Trim28, Fktn,
Rapgef2, Tbx1, Zfat, Ncor2, D930028M14Rik, Prrc2b, Akt1, Cog6, Txnrd1, Ift27, Prdm6, Celf1, Socs3, Kdm8, Ext2, Cxadr, Nup54, Ssb, Cdh1, Cripto, Traf7, Erbb2, Rtel1, Fgf15, Fdxr,
Csde1, Exoc4, Mlst8, Prmt7, Slc7a7, Znhit2, Phgdh, Pkd1, Tet1, Ehmt2, Tgds, Hsd17b7, Dlk1, Dut, Nf2, Opa1, Ift52, Bmp5, Asb4, Ndufb5, Ubr5, Hsp90ab1, Hsd17b12, Plcb3, Mecp2,
Noa1, Grhl2, Mir127, Pak4, Adcy9, Rnf7, Lhx1, Ubp1, Fkbp4, Fbxw8, Pam, Peg10, Dnaaf2, Fosl1, Prim1, Usp7, Brat1, Atr, Sec23a, Usb1, Gpc3, Col5a1, Chchd1, Mga, Alg10,
Ppard, Gnpnat1, Tsg101, Gcn1, Washc2, Bmp2, Evx1, Myc, Morc2a, Crls1, Supt3, Exoc3l4, F3, Supt20, Crb2, Tln1, Tmem216, Naa10, Htt, Adamts1, Itgb7, Ramac, Kifbp, Nup93, Sptan1,
Crim1, Ezh2, Eomes, Slc8a1, Ebf2, St14, Egfr, Ghr, Vps33b, Sass6, Lox, Pomt2, Plk2, Gjc1, Timmdc1, Six1, Sh3pxd2a, Rasa1, Commd1, Cdh5, Chrd, Tmed2, Mthfd2, Uqcc3, Trip12,
Celf4, Slc32a1, Nxn, Klf5, Ccdc186, Kat7, Tle3, Nanog, Esrrb, Dhx9, Kansl3, Atad3a, Lemd3, Il11ra1, Dennd4c, Shmt2, Daxx, Isyna1, Tbx3, Ctdnep1, Mab21l2, Gmeb2, Slc31a1, Hs6st1, Rb1,
Tfeb, Tyrobp, Angptl6, Rnaseh2b, Tlx2, Tecr, Brca1, Eif3h, Rprd2, Virma, Tmem38b, Ascl2, Maf, Cdh2, Mesd, Myh10, Atp7a, Epcam, Urm1, Gata1, Rps27, Elavl1, Borcs6, Bloc1s2, Aimp2,
Hmox1, H13, Nsd1, Zc3h4, Lifr, Hnf1b, Gne, Itga5, Sepsecs, Alkbh1, Cbs, Armh3, Ccnf, Lamc1, Mib1, Numb, Lonp1, Ihh, Tfpi, Yap1, Zmym2, Birc5, Pigl, Otx2, Ror2,
Fah, Cdnf, 4933434E20Rik, Myo18a, Uggt1, Atg16l1, Pten, Nipbl, Aurkb, Ddx3x, Gab1, Ilk, Zpr1, Ranbp1, Pgp, Gjb2, Tead1, Angpt1, Med24, Ccn1, Dhodh, Gab3, Rptor, Xist, Zfx,
Klf2, Trp63, Chst11, Grb10, Notch1, Aloxe3, Nhlrc2, Taf5, Itga3, Cycs, Traf2, Hand1, Flnc, Colgalt1, Comt, Thbd, Mtap, Rab21, Enpp2, Gata2, Fgfrl1, Vhl, Pparg, Pus3, Sp3,
Brd2, Dhcr7, Slc12a5, Wnt2, Krit1, H19, Nadk2, Gad1, Ppa1, Pdgfra, Dlc1, Lemd2, Nrbp1, Csf2, Cd2bp2, Fryl, Cited1, Slc20a1, Focad, Igf2bp1, Flt1, Myl7, Mapk6, Mrpl3, Fhip1a,
Mdfi, Paxip1, Ndufb8, Exosc2, Rad9a, Alg6, Rtl1, Hnf4a, Tgif1, Nr5a2, Prl4a1, Lefty2, Cox7c, Pgf, Bap1, Bcl9l, Zfp36l1, Plpp3, Lmo2, Erf, Chmp5, Pcgf6, Sec24b, Ss18, Prl7b1,
Dnmt3b, Prl8a2, Mtch2, Trub2, Ccdc93, Tlk2, Tcf7l2, Dnajc8, Setd5, Foxo1, Rictor, Gna13, Abi1, Gcm1, Wrap53, Nrk, Bbs1, Mrpl22, Trp53bp2, Syde1, Apela, Faf2, F2, Ipo9, Samd1,
Zic3, Tph2, Stox1, Lims1, Esx1, Fli1, Qki, Trrap, Arl8b, Arhgap28, Cep290, Kdm6a, Kctd5, Uhrf1, Arid3a, Cul7, Slc38a4, Abca1, Procr, Erg, Ift172, Capns1, Mrps25, Smad2, Tek,
Arid1a, F9, Snx13, Rgcc, Chrnd, Elf5, Nkx2-5, Trim45, Shc1, Jag1, Ubr4, Gxylt1, Cdkn1c, Axin1, Pbx1, Bmpr2, Bmp1, Pdgfb, Vcam1, Slc52a3, Wnt6, Ly6e, Tonsl, Nsdhl, Tnrc6a,
Pbrm1, Vcan, Gadd45gip1, Il2rg, Ddx39a, Nbn, Gata4, Wdcp, Amot, Foxf1, Ramp2, Ptprb, Calcrl, Fgfr1, Amn, Zfp568, Pgm1, Ssr2, Slc25a19, Crebbp, Hgs, Col4a1, Pitrm1, Senp1, Pkdcc,
Il5, Rpgrip1l, Adm, Ctbp2, Sfr1, Mecr, Mttp, Ndufs7, Znhit1, Ccdc8, Rev3l, Pkd2, Gatad2a, Smo, Cacna1c, Dusp9, Epo, Hus1, Adamts9, Rock2, Rasip1, Glmn, Amt, Ssr3, Pigq,
Rlim, Baiap2, Ctcf, Klb, Epor, Setd2, Acvr1, Kctd10, Xpnpep1, Inf2, Cul3, Ptp4a2, Cxxc4, Nek9, Asb2, Tmem209, Fgfr1op2, Ern1, Sall4, Mycbp2, Coq4, Dnmt1, Polr1d, Osbp, Cops2,
Lpar3, Cbx6, Prmt1, C3, Gm5544, Bptf, Notch2, Csnk2b, Wbp11, Cul4b, Zfp148, Med16, Acvrl1, Snrnp40, Aff4, Palb2, Pxn, Lamb1, Robo1, Ccm2, Egln1, Mapk1, Cir1, Mycn, Znhit6,
Hacd1, Cubn, Wasf2, Ttc1, Trim59, Smad5, Camsap3, Incenp, Foxd3, Col27a1, Kif2a, Arnt, Sucla2, Rbbp4, Fgf8, Pelo, Rgl1, Phlda2, Wasl, Ebf1, Bicc1, Mecom, Cxxc5, Dll4, Polb,
Has2, Ppp1r8, Bcas3, Skic3, Slc30a9, Pabir1, Map3k7, Pikfyve, Pmm2, Tmem100, Pofut2, Mrtfb, Hcst, Nrp1, Il10, Uqcr10, Arc, Fuz, Apex1, Ddx42, Jun, Npm1, Hsd17b2, Fgfr2, Denr,
Csk, Stim1, Tead4, Ccbe1, Gpx4, Pdcd7, Hif1a, Piga, Ints15, Psmg1, Zfp830, Nodal, Utf1, Ehbp1, Fen1, Tgfbr3, Qrich1, Hsf1, T, Stag1, Lama1, Sumo2, Igf2r, Cdx2, Kirrel1,
Dhx35, Nog, Epas1, Brca2, Txn1, Cxxc1, Spint1, Sbds, Parva, Slit2, Cacna1s, Sox2, Lama5, Apob, B9d2, Mrpl41, Cdk12, Itgav, Gpatch1, Nsmce2, Nprl3, Snai1, Smg9, Atp2b1, Gjb3,
Cep20, Fgd5, Spty2d1, Rab10, Krt8, Rpain, Etv2, Rad54l2, Ankmy2, Flt4, Atf2, Fzd5, Hgf, Chuk, Pdpk1, Ccdc25, Itgb1, Il15, Adar, Tbx20, Ccnc, Elof1, Traf6, Cfap53, Gt(ROSA)26Sor,
Fubp1, Ptprj, Coro1c, Gnptab, Lipt2, Itgb8, Slk, Ago2, Lrp2, Prdm1, Fbxo5, Eif3e, Mixl1, Hoxa13, Trim33, Sos1, Cnot4, Cmip, Cops3, Ptpn12, Ovol2, Tal1, Afdn, Mapk7, Fbn1,
Got2, Vps53, Champ1, Vegfa, Osr1, Zmiz1, Drgx, Llgl2, Map2k1, Fbxw7, N6amt1, Kdr, Raf1, Rspo3, Prkci, Sptbn1, Synb, Kcnq1ot1, Igf2, Map3k3, Ripk3, Exoc3l2, Mrps18c, Hdac1, Fhod3,
Pofut1, Chd1, Washc1, Mest, Fos, Myl1, Ada, Mpi, Pon3, Dph3, Plod3, Smad1, Wnt3, Cand1, Zfp503, Ldb1, Tfdp1, Ets2, Rxra, Tfap2c, Acvr1b, Pigf, Tmcc2, Dag1, G6pdx,
Adam10, Dennd1a, Emg1, Efl1, Dot1l, Kat2a, Cars2, Gm42742, Mef2c, Lepr, F5, Mtor, Med23, Fbxl12, Myh9, Ssr1, Mdh2, Chp1, Stt3b, Commd10, Cfap276, Romo1, Dad1, Ola1, Med28,
Atp11a, Ttpa, Sufu, Dab2, Pknox1, Dlx3, Ctnna1, Gmnn, Tex19.1, Nr6a1, Epb41l5, Furin, Rad51, Pth1r, Traip, Ptbp1, S100a16, Top2b, Slc34a2, Scrib, Ankrd17, Gtf2ird1, Hacd2, Rangap1, Mrpl44,
Dbn1, Rala, Stk11, Rnh1, Braf, Zmynd11, Prl7d1, Psph, Terf1, Ptpn11, Hdac8, Anapc15, Dnmt3l, Aldh1a2, Tsix, Gtpbp3, Pou2f1, Eny2, Efnb2, Rbpj, Smchd1, Dicer1, Bmp4, Birc6, Nubpl,
Ptk2, Rbm14, Rb1cc1, Tmod1, Cherp, Grb2, Adam17, Ube2l3, Met, Jak3, Vps4b, Slc25a20, Cdk7, L3mbtl2, Pnpla6, Klf6, Gjb5, Mapk14, Usp22, Ddx11, Becn1, Cbfb, Atp1b1, Tcf21, Jup,
Dpm1, Pkn2, Wnk1, Tra2b, Tgfb1, Tgfbr2, Poglut1, Casp8, Ndufa13, Eef1d, F2r, Celsr1, Cacna2d2, Sav1, Meg3, Ugcg, Zwilch, Ncstn, Frs2

Gene set: MP_ABNORMAL_EXTRAEMBRYONIC_TISSUE_MORPHOLOGY
any structural anomaly of the membranes involved with embryonic protection and nutrition
Exact source: MP:0002086
